Gene list: opiate
Species: Homo sapiens
Database: Harmonizome dataset GeneRIF Biological Term Annotations
Set type: biological term
Association: gene-biological term associations from literature-supported statements describing functions of genes
Measurement: association by literature curation

Genes (23):
- VEGFA (vascular endothelial growth factor A)
- IGF1 (insulin like growth factor 1)
- DLG4 (discs large MAGUK scaffold protein 4)
- SNCA (synuclein alpha)
- OPRK1 (opioid receptor kappa 1)
- DRD1 (dopamine receptor D1)
- SLC6A4 (solute carrier family 6 member 4)
- TNF (tumor necrosis factor)
- UGT2B7 (UDP glucuronosyltransferase family 2 member B7)
- HOMER1 (homer scaffold protein 1)
- OPRM1 (opioid receptor mu 1)
- DRD2 (dopamine receptor D2)
- SLC6A3 (solute carrier family 6 member 3)
- NOS2 (nitric oxide synthase 2)
- BDNF (brain derived neurotrophic factor)
- GRIN1 (glutamate ionotropic receptor NMDA type subunit 1)
- OPRL1 (opioid related nociceptin receptor 1)
- NGF (nerve growth factor)
- FADD (Fas associated via death domain)
- CRP (C-reactive protein)
- COMT (catechol-O-methyltransferase)
- KPNA3 (karyopherin subunit alpha 3)
- FKBP5 (FKBP prolyl isomerase 5)
